Organism: Caenorhabditis elegans
Source: WormBase anatomy annotations

Genes expressed here (1):
- ceh-13 (Homeobox protein ceh-13): WBPaper00005911

Structure: B_gamma.a
post-embryonic cell of pedigree B_gamma.a
Identifier: WBbt:0007095
Parent terms: is a post-embryonic cell
